Organism: Drosophila melanogaster
Source: Gene Ontology annotations
Aspect: biological process
Evidence codes: IBA biological aspect of ancestor; IEA electronic annotation

Genes annotated directly (1):
- Pdxk (Pyridoxal kinase): involved in, IEA; IBA

GO term: pyridoxal 5'-phosphate salvage
Any process that generates pyridoxal 5'-phosphate, the active form of vitamin B6, from derivatives of it without de novo synthesis.
Identifier: GO:0009443
Synonyms: pyridoxal 5' phosphate salvage
Parent terms: is a pyridoxal 5'-phosphate biosynthetic process; is a metabolic compound salvage
